Curated Gene Ontology annotations of one organism
Evidence codes: ISS sequence or structural similarity

extracellular region (cellular component, GO:0005576)
- B3EWG2 (Laccase): located in, ISS

Organism: Lepiota magnispora
